GRIN3A (Homo sapiens): relations recorded in MSigDB transcription factor motif sets

GRIN3A has its expression controlled by GATA1; KLF12; MTF1; POU2F1; RFX1; ZBTB14.